# very long-chain fatty acid catabolic process

Organism: Gallus gallus
Source: Gene Ontology annotations
Aspect: biological process
Evidence codes: IBA biological aspect of ancestor; IEA electronic annotation

The chemical reactions and pathways resulting in the breakdown of a very long-chain fatty acid. A very long-chain fatty acid has an aliphatic tail containing more than 22 carbons.

Genes annotated directly (2):
- ABCD2 (ATP binding cassette subfamily D member 2): involved in, IBA; IEA
- ABCD4 (ATP binding cassette subfamily D member 4): involved in, IBA

Further genes annotated to more specific terms (1):
ACOX1

Identifier: GO:0042760
Synonyms: very-long-chain fatty acid breakdown; very-long-chain fatty acid catabolic process; very-long-chain fatty acid catabolism; very-long-chain fatty acid degradation
Parent terms: is a very long-chain fatty acid metabolic process; is a fatty acid catabolic process
Child terms with annotated genes: very long-chain fatty acid beta-oxidation (1)
